GO term: regulation of D-glucose import across plasma membrane
Species: Sus scrofa
Database: Gene Ontology annotations
Description: Any process that modulates the frequency, rate or extent of the import of the hexose monosaccharide glucose into a cell.
Identifier: GO:0046324
Synonyms: regulation of glucose import; regulation of glucose uptake
Parent terms: is a regulation of D-glucose transmembrane transport
Regulates: regulates D-glucose import across plasma membrane
Child terms with annotated genes: negative regulation of D-glucose import across plasma membrane (7); positive regulation of D-glucose import across plasma membrane (14)
Aspect: biological process
Evidence codes: IDA direct assay; IEA electronic annotation

Genes annotated directly (2):
- C1QTNF12 (C1q and TNF related 12): involved in, IEA
- PLA2G1B (phospholipase A2 group IB): involved in, IDA PMID:1918029

Further genes annotated to more specific terms (20):
- PID1 (phosphotyrosine interaction domain containing 1)
- POU4F2 (POU class 4 homeobox 2)
- IRS2 (insulin receptor substrate 2)
- APPL2 (adaptor protein, phosphotyrosine interacting with PH domain and leucine zipper 2)
- FGF19 (fibroblast growth factor 19)
- ENPP1 (ectonucleotide pyrophosphatase/phosphodiesterase 1)
- GDF1 (growth differentiation factor 1)
- IGF1 (insulin like growth factor 1)
- PTH (parathyroid hormone)
- IRS1 (insulin receptor substrate 1)
- GRB10 (growth factor receptor bound protein 10)
- CAPN10 (calpain 10)
- ERFE (erythroferrone)
- LEP (leptin)
- RLN2 (relaxin 2)
- GSK3A (glycogen synthase kinase 3 alpha)
- PRKCI (protein kinase C iota)
- NFE2L2 (NFE2 like bZIP transcription factor 2)
- PTPN11 (protein tyrosine phosphatase non-receptor type 11)
- INS (insulin)
